Organism: Homo sapiens
Source: Enrichr library Rummagene kinases
Set type: gene sets mined from supplementary tables of open-access papers
Resource: https://rummagene.com/

Genes (761):
ABCB4 ABCC5 ACACA ACE2 ACKR3 ACSL5 ACTB ACTL6A ACVR1C ADAM17 ADAMTS12 ADCYAP1 ADCYAP1R1 ADIPOQ ADRA1A ADRA1B ADRA1D AEBP1 AGT AHR AIRE AKT1 AKT2 ALB ALDH1A1
ALOX15B ANLN ANXA2 ANXA2P2 ANXA7 APBB1 APC APOE APP AR AREG ARHGDIG ARNT ASAH1 ASCL1 ATF2 ATF3 ATF4 ATF6 ATF6B ATM ATN1 ATP7B ATR AURKB
AVP AXIN1 BAG1 BAG6 BBC3 BCAS2 BDNF BICC1 BID BLOC1S5 BMI1 BMP2 BMP4 BMP6 BMP7 BMPR1A BMPR1B BNIP3L BRCA1 BRD2 BRD4 BRD7 C5 CA4 CBL
CBX3 CBX4 CBX7 CCAR1 CCK CCN5 CCND1 CCNK CD14 CD24 CD247 CD38 CD40LG CDC27 CDC42 CDCA7L CDK1 CDK12 CDK2 CDK4 CDK5 CDK5R1 CDK5R2 CDKN1A CDKN1B
CDKN1C CDKN2A CEBPA CEBPB CEBPE CGA CHADL CHD4 CHFR CHRM1 CHUK CIP2A CKS1B CKS2 CLDN7 CNOT7 COL18A1 COL6A1 COL9A1 COLQ COMMD3-BMI1 COP1 COPS8 CREB1 CREB3
CREBBP CRH CRTC2 CRY1 CSF1R CSF2 CSF3 CSH1 CSH2 CSHL1 CST5 CTBP1 CTCF CTF1 CTNNB1 CTR9 CUX1 CX3CR1 CXCL12 CYBA CYP1A1 CYP2E1 DACH1 DCAF1 DDIT3
DGAT1 DGCR8 DIABLO DIO2 DIO3 DLK1 DLL3 DLL4 DMD DNMT3B DRD1 DYRK1A E2F1 E2F2 E2F3 E2F4 E2F6 E2F7 E2F8 ECSIT EDN1 EFNA1 EFNA2 EFNA3 EFNA5
EGF EGFR EGR1 EGR3 EIF2AK2 EIF2AK3 EIF3A EIF3E EIF4E EIF4G1 EIF4G2 ELANE ELAVL1 ELF4 ELK1 ELK3 ELK4 ELOVL5 ENG EP300 EP400 EPAS1 EPHB1 EPHX2 ERBB2
ERBB4 EREG ERG ERN1 ESR1 ESR2 ETS1 EZH2 F10 F2 F2R F2RL1 F3 F7 FABP5 FABP5P3 FANCA FANCC FAS FBXW7 FDFT1 FGF1 FGF2 FGF7 FGF8
FGFR2 FLCN FOLR1 FOSB FOXA1 FOXA3 FOXC1 FOXF2 FOXL2 FOXM1 FOXO1 FOXO3 FOXO4 FOXP3 FRMD6 FSHB FSTL1 FZD8 GABPA GABPB1 GAL3ST1 GAPDH GATA1 GATA3 GCK
GCLC GDF15 GFRA2 GH1 GH2 GJA1 GLI1 GLIPR2 GNB1 GNB2 GNE GNMT GNRH1 GPER1 GPS2 GRHL2 GRIN2B H1-6 HCAR2 HCAR3 HDAC1 HDAC2 HDAC3 HDAC4 HDAC6
HELLS HGF HGS HIC1 HIF1A HIF3A HIPK2 HLX HMGA1 HMGA2 HNF1B HNF4A HNRNPA2B1 HOXA11 HOXA9 HRAS HSPA9 HTT HYAL1 IARS1 ICAM1 ID2 ID3 IFIH1 IFNA1
IFNA10 IFNA13 IFNA14 IFNA16 IFNA17 IFNA2 IFNA21 IFNA4 IFNA5 IFNA6 IFNA7 IFNA8 IFNAR1 IFNB1 IFNG IGF1 IGF2 IGFBP1 IGFBP5 IKBKB IKBKG IL11 IL12B IL13 IL15
IL16 IL17A IL17RA IL18 IL1A IL1B IL1RN IL2 IL27 IL27RA IL3 IL33 IL5 IL6 IL6ST IL7 IL7R INHA INS IPMK IRAK3 IRF1 IRF2 IRF3 IRF6
IRF7 IRF8 IRF9 ITGB1BP1 ITGB4 JAG1 JAK2 JUN JUNB KAT2B KAT5 KCNQ1 KDM3A KDM4C KDM5B KLF15 KLF3 KLF4 KLK4 KLK5 KMT2D KNG1 KRAS KRT8 LAMC1
LAT LGALS1 LIF LIN28A LIN9 LNX2 LOX LPAR1 LPCAT3 LRAT LRIG1 LRP5 LTBP1 LY6E LYN MACROH2A1 MAD2L1 MAML1 MAP2K1 MAP2K3 MAP2K4 MAP3K1 MAP3K14 MAP3K8 MAP4K4
MAPK1 MAPK13 MAPK14 MAPK3 MAPK7 MAPKAPK2 MAVS MAX MDGA2 MDM2 MED1 MED28 MEF2C MEF2D MEMO1 MET MIB1 MIF MITF MMP3 MNT MSGN1 MTA1 MTOR MXI1
MYBL2 MYCBP MYCN MYOC MYOD1 MYOG NAA30 NCF1 NCF1B NCF1C NCOA3 NCOR1 NCOR2 NCSTN NDRG1 NELFA NELFB NELFCD NELFE NEUROG3 NF2 NFATC2 NFIA NFKB1 NFKB2
NFKBIA NFYA NFYB NFYC NGF NGFR NKX2-1 NKX2-3 NLRC5 NLRP12 NLRP3 NME1 NOC2L NOG NOS1 NOTCH1 NOX1 NOX4 NR0B2 NR1D1 NR1D2 NR1I3 NR2F1 NR3C1 NR4A2
NRAS NREP NRG1 NRIP1 NSD2 NTRK1 NTRK2 NUMB NUPR1 OGA OLR1 ONECUT1 OSM PADI2 PAF1 PAK1 PAK4 PAPPA PAX3 PAX6 PAX7 PAX9 PBRM1 PCYT1A PDGFC
PDLIM2 PELP1 PER1 PGF PGR PGRMC1 PHB2 PHF1 PHLDA1 PIK3R1 PIM1 PITX2 PLA2G10 PLAG1 PLAGL1 PLK1 PML POMC POR POU2F2 PPARG PPARGC1A PPBP PPP1R13B PPP2R2A
PPP2R5B PPP2R5C PPP3CB PPP5C PRAG1 PRKAA2 PRKCA PRKCB PRKCD PRKCE PRKCQ PRKCZ PRKRA PROK2 PTCH1 PTEN PTF1A PTGER2 PTH PTHLH PTPRJ PTPRR PYCARD RAB7A RABL6
RAC1 RAD21 RAD50 RAF1 RARA RARG RASSF1 RB1 RBL1 RBL2 RBM5 RBPJ RBX1 RCAN1 REL RELA RETN REV1 RFX5 RFXANK RHOA RHOC RIGI RING1 RLIM
RNASE2 RNASE3 RNASEH2B RNASEL RND3 RNF111 RPS6KA5 RRP1B RTKN RUNX1 RUNX2 RYR2 S100A6 S1PR2 S1PR3 SAFB SAFB2 SAMSN1 SBDS SCAP SCX SELENOS SELP SELPLG SET
SETSIP SFTPA1 SFTPA2 SHH SIAH2 SIN3B SKIL SLC12A2 SLC29A1 SLCO1B1 SLCO1B3 SLCO1B7 SMAD1 SMAD2 SMAD3 SMAD4 SMAD6 SMAD7 SMARCA4 SMARCB1 SMARCE1 SMO SMOC2 SMURF2 SNAI1
SNAI2 SOCS1 SOCS3 SOD1 SOX7 SOX9 SP1 SP3 SPARC SPHK1 SPHK2 SPI1 SPINT1 SPRY2 SQSTM1 SREBF2 SRF SRSF1 SRSF2 SSRP1 STAT1 STAT3 STAT4 STAT5A STAT5B
STING1 STK16 STK4 STMN1 STOX1 STUB1 SULT2B1 SUMO2 SUMO3 SUPT16H SYF2 SYK SYVN1 TAC1 TAL1 TASP1 TBR1 TBX1 TBX2 TBXT TCF12 TCF3 TCF4 TCF7 TCF7L1
TEAD1 TEAD2 TET1 TET2 TFAP2A TFAP2C TFAP4 TFDP1 TFDP2 TFDP3 TFEB TFRC TGFA TGFB1 TGFB2 TGFB3 TGFBR1 TGFBR2 TGM2 THY1 TICAM1 TIMP3 TLR1 TLR2 TLR3
TLR4 TLR7 TLR8 TLR9 TLX1 TMBIM6 TNF TNFAIP2 TNFRSF1B TNFSF10 TNFSF11 TNFSF15 TOB1 TOPBP1 TOPORS TOX TP53 TP53BP2 TP63 TP73 TPM3 TRAF6 TREM1 TRIB3 TRIM28
TRPV4 TRRAP TSPYL5 TXNRD1 TYROBP UBE3A UBR5 UCP1 UGCG UPF1 UPF2 USP18 USP19 USP41P USP8 UXT VEGFA VHL VIM WNT1 WNT3A WT1 WWOX XDH YAP1
YY1 ZBED6 ZBTB10 ZBTB17 ZBTB33 ZBTB7A ZFP36 ZMIZ1 ZMPSTE24 ZNF217 ZNF219

Gene set: PMC5992129-41388 2018 197 MOESM5 ESM.xlsx-Supplementary Excel File 6-Upstream Regulators Regulated By Dox Treatment In MCF7 LMTK3 Cells Z-Score 2 Is Activation -2 Is Inhibition LMTK3
Study: PMC5992129
